Epstein-Barr Virus Infections
Homo sapiens, DisGeNET, all sources

UMLS: C0149678
Class: Disease or Syndrome

Score 0.1 to 0.3 (35):
- HLA-DRB1 (major histocompatibility complex, class II, DR beta 1)
- HLA-DQA1 (major histocompatibility complex, class II, DQ alpha 1)
- APCS (amyloid P component, serum)
- BCL2 (BCL2 apoptosis regulator)
- CR2 (complement C3d receptor 2)
- CSNK2B (casein kinase 2 beta)
- CYP21A2 (cytochrome P450 family 21 subfamily A member 2)
- HLA-DQB1 (major histocompatibility complex, class II, DQ beta 1)
- HLA-DRA (major histocompatibility complex, class II, DR alpha)
- HLA-DRB9 (major histocompatibility complex, class II, DR beta 9 (pseudogene))
- IL10 (interleukin 10)
- SH2D1A (SH2 domain containing 1A)
- MYC (MYC proto-oncogene, bHLH transcription factor)
- PBX2 (PBX homeobox 2)
- POU5F1 (POU class 5 homeobox 1)
- TP53 (tumor protein p53)
- TTN (titin)
- PRRC2A (proline rich coiled-coil 2A)
- BAG6 (BAG cochaperone 6)
- GPANK1 (G-patch domain and ankyrin repeats 1)
- PDLIM7 (PDZ and LIM domain 7)
- NRG3 (neuregulin 3)
- EHMT2 (euchromatic histone lysine methyltransferase 2)
- DKK2 (dickkopf Wnt signaling pathway inhibitor 2)
- CD274 (CD274 molecule)
- SLC22A15 (solute carrier family 22 member 15)
- BTNL2 (butyrophilin like 2)
- LY6G5B (lymphocyte antigen 6 family member G5B)
- LY6G5C (lymphocyte antigen 6 family member G5C)
- MACROD2 (mono-ADP ribosylhydrolase 2)
- SLC35F3 (solute carrier family 35 member F3)
- TTN-AS1 (TTN antisense RNA 1)
- LINC02408 (long independently transcribed non-coding RNA 2408)
- TSBP1-AS1 (TSBP1 and BTNL2 antisense RNA 1)
- EHMT2-AS1 (EHMT2 and SLC44A4 antisense RNA 1)

Score below 0.1, mostly text-mined (349):
CDKN2A, IFNG, PIK3CA, TRBV20OR9-2, BCL6, CD68, IL1B, ITK, PIK3CB, PIK3CD, PIK3CG, XIAP, CD27, CD44, CD70, IL4, IL6, PSMB9, TGFB1, ADRM1, AICDA, CD19, TNFRSF8, CTLA4, ERBB2,
FCER2, IGF1, IRF7, MLH1, MT-CO2, NCAM1, NPC1, RAG2, CCL5, SLAMF1, TNF, ARID1A, RTEL1, TLR9, MIR155, H3P10, MS4A1, CD34, ENTPD1, CD40, CDH1, CDKN2B, DAPK1, DCN, DNMT1,
GPR183, EGR1, EPHA2, FHIT, FOXO1, FN1, GEM, GZMB, ICAM1, IGH, IGHE, IL1A, IL2, CXCL8, IL13, CXCL10, IRF4, IRF5, KIR3DL1, KRAS, LGALS1, MBL2, MME, NFKB1, PDCD1,
PTGS2, PTPN6, RELA, RPE65, CCL3, STAT3, SYT1, ZEB1, UVRAG, VIM, BSND, TCL1A, TP63, TCL1B, CKAP4, KLRK1, ACSBG1, ARL2BP, MBL3P, KRT20, TET2, ERVK-6, GORASP1, RAPH1, WNK1,
VTCN1, FGFBP2, MAGT1, RBM45, UNC13D, MIR21, CCR2, RUMY1, KLRC4-KLRK1, MTCO2P12, ABO, ACTB, ADAM10, ADM, JAG1, AKT1, ALDH1A1, ALK, ANXA6, APC, FAS, ATM, CCND1, BCL7A, BCR,
BGN, BRCA1, CAPNS1, CASP3, CD38, CD40LG, CD47, CD48, CD59, CD63, CD69, CD74, CD81, CEBPB, CHEK1, LYST, CCR1, CCR4, CCR5, LTB4R, ATF2, CRK, CRP, MAPK14, CTSH,
DAP, DOK1, ATN1, DUSP5, DUT, E2F1, EGFR, EPHA4, EPO, EZH2, FCGR2A, GPC4, FGR, FOXO3, FRK, FUT1, GAGE1, GABPA, GAGE4, GAGE5, GBP1, GDNF, GH1, GPI, HELLS,
HINT1, HLA-A, HLA-B, HLA-C, HLA-E, HMGB1, HNRNPU, HPV18I2, HSPB1, HSPB2, IFNB1, IL1RN, IL2RA, IL5, CXCR2, IL10RB, TNFRSF9, IL17A, IL18, IDO1, ITGA6, ISG20, ITGA4, ITGAL, ITGB2,
ITGB6, ITGB7, KRT1, STMN1, SMAD7, MBP, MDM2, CXCL9, MIP, MMP9, MRC1, ABCC1, MST1R, NUDT1, MTX1, MUC1, NFE2L2, NME1, OGG1, PGC, ABCB1, PIK3R1, POU2F2, PRF1, SRGN,
PRKCD, MAPK1, MAPK8, RAG1, RARRES1, PLAAT4, RB1, BRD2, SATB1, CCL2, CCL4, CCL17, CCL20, CCL22, SDC1, CXCL12, SELE, MAP2K4, SLC12A3, SLC22A2, SMARCA1, SOAT1, SOX9, SSB, SSTR1,
STK4, STXBP2, TAP1, THY1, TIMP1, TNFAIP3, TNFAIP6, TP73, UCHL1, VCAM1, VDAC1, WNT5A, XPO1, ZAP70, CXCR4, AIMP2, NR0B2, SPHK1, HSPB3, GPRC5A, EBAG9, MAPKAPK2, CD83, GRAP2, ABCG2,
CCL4L2, ABCG1, MVP, RASGRP1, EBI3, KLRG1, ABCC4, RAPGEF3, PRMT5, AHSA1, CD226, DLL3, PLK2, ZMYND11, ZNF271P, RIPK3, ATF5, PPRC1, TBC1D9, MPRIP, RIGI, RNF19A, POLDIP2, FBXO2, FOXP1,
HPGDS, IGHV3OR16-7, IGHV3-69-1, RGCC, BLNK, ERVW-1, FOXP3, TLR7, BPIFA1, MAGEC2, MED15, POLE3, PGPEP1, WRAP53, MEPE, CTNNBIP1, LPAR5, SENP2, VSIR, ROBO3, AGBL2, CLPTM1L, ARHGAP24, BCL2L12, CARD11,
KDM2B, PWWP3A, CHRDL1, GBP5, SLCO6A1, NIPAL1, CLEC4C, KLHDC8B, NUTM1, GSTK1, CCL4L1, NUPR2, MIR146A, MIR203A, MIR9-2, MIR424, TMEM72, RUMY2, CD24, ERVK-20, LOC102723407, LOC102724971, ERVK-32, H3P11
